GO term: macrophage chemotaxis
Species: Rattus norvegicus
Database: Gene Ontology annotations
Description: The movement of a macrophage in response to an external stimulus.
Identifier: GO:0048246
Parent terms: is a leukocyte chemotaxis; is a macrophage migration
Aspect: biological process
Evidence codes: IBA biological aspect of ancestor; IDA direct assay; IEA electronic annotation; ISO sequence orthology; ISS sequence or structural similarity

Genes annotated directly (12):
- Cklf (chemokine-like factor): involved in, IEA; ISO
- Ccl3 (C-C motif chemokine ligand 3): involved in, ISS; IEA; ISO
- Cxcl17 (C-X-C motif chemokine ligand 17): involved in, IBA; ISO
- Mmp2 (matrix metallopeptidase 2): involved in, IDA PMID:20110414; IEA
- Mmp9 (matrix metallopeptidase 9): involved in, IDA PMID:20110414; IEA
- Lgals3 (galectin 3): involved in, IBA; ISO
- Ednrb (endothelin receptor type B): involved in, IEA; ISO
- Edn2 (endothelin 2): involved in, ISO
- Ninj1 (ninjurin 1): involved in, ISO
- Ccl2 (C-C motif chemokine ligand 2): involved in, IDA PMID:16127145; ISO
- Coro1c (coronin 1C): involved in, IEA; ISO
- Tafa4 (TAFA chemokine like family member 4): involved in, ISO

Genes annotated directly: acts upstream of or within, ISO (5):
- Cx3cl1 (C-X3-C motif chemokine ligand 1)
- Cx3cr1 (C-X3-C motif chemokine receptor 1)
- Myo9b (myosin IXb)
- Nup85 (nucleoporin 85)
- Rpl13a (ribosomal protein L13A)
